Gene list: Pallidopyramidal syndrome
Species: Homo sapiens
Database: Enrichr library Rare Diseases AutoRIF ARCHS4 Predictions
Set type: genes associated with a disease
Resource: https://amp.pharm.mssm.edu/geneshot/

Genes (200):
AAK1, AC013264.1, ACSL6, ADIPOR1, AKAP13, ALAS2, AMN1, ANK1, ANKRD44, AP000769.1, ARHGAP26, ASCC2, ATM, ATP6V0A1, BLTP1, BNIP3L, BPGM, BTN3A1, C11orf21, C12orf76, C18orf32, CARD8, CD200, CDIP1, CELF2,
CFLAR, CR1, CREBRF, CTB-133G6.1, CYFIP2, CYLD, DCAF12, DDX60L, DMTN, DNAJC6, DNM3, DOCK11, DOCK2, DOCK8, EIF4E3, EPB41, EPB42, EPS15, FAXDC2, FBXL20, FBXL5, FBXO7, FECH, FGL2, FKBP8,
FOXO3, FOXO4, FRY, FXYD6, FYB1, GABARAPL2, GCA, GLT1D1, GMPR, GNG2, GOLGA5P1, GPR155, GPRASP1, GVINP1, GYPC, HAGH, HCG27, HELB, HEMGN, HERC1, HERC3, HSPE1P18, IFIT1B, IKZF1, INKA2,
INSYN2B, IPCEF1, JAK2, JAML, JAZF1, KAT2B, KDM7A, KIAA0513, KLC1, KMT2E, KY, LRRK2, LYL1, LYST, MAP2, MARCHF2, MARCHF8, MARF1, MBNL1, MBNL3, MDM4, MEFV, MIMS2, MINDY1, MKRN1,
MORC3, MPP1, MTND5P24, MTSS1, MXD1, MXI1, MYCBP2, N4BP2L2, NCOA4, NDRG4, NFE2, NIBAN1, NIN, NLRP1, NLRP12, OR2W3, OSBP2, PARP14, PARP8, PCMTD1, PDSS1P1, PIP4K2A, PLXNC1, PPM1A, PPP3R1,
PRKACB, PRKCB, PRKCH, PTPN4, PTPRC, R3HDM4, RAB2B, RABGAP1L, RAPGEF6, RASSF2, RBL2, RBM5, RESF1, RICTOR, RIOK3, RIPOR2, RNF10, RNF11, RNF149, RNF213, RP11-329A14.1, RP11-44F14.1, RTN1, RUNDC3A, SARAF,
SCLT1, SERINC1, SESN3, SHOC1, SLC12A6, SLC22A17, SLC24A4, SLC25A37, SLFN12L, SLFN14, SMCHD1, SNCA, SNRK, SORL1, SPATA20P1, SSH2, STK4, STRADB, STXBP1, SYNE1, SYT11, TAL1, TANGO2, TBCEL, TCP11L2,
TECPR2, TENT5C, TERF2IP, TET2, TLR1, TMEM14EP, TMEM154, TRANK1, TRIM10, TRIM58, TSPAN7, TXNIP, UBR2, USP15, UTRN, VAMP2, VPS13C, WIPF1, XK, XRN1, YOD1, YPEL3, ZC3H6, ZEB2, ZNF442
